Gene list: leukocyte migration involved in inflammatory response
Species: Homo sapiens
Database: Harmonizome dataset GO Biological Process Annotations
Description: The movement of a leukocyte within or between different tissues and organs of the body contributing to an inflammatory response. (Gene Ontology, GO_0002523)
Link: http://amigo.geneontology.org/amigo/term/GO:0002523
Set type: biological process
Association: gene-biological process associations from curated gene annotations
Measurement: association by literature curation

Genes (12):
ADAM8, C5, CCL2, FFAR2, ITGAM, ITGB2, JAM3, LBP, PPBP, S100A8, S100A9, SELE
